# Misoprostol

Organism: Homo sapiens
Source: Harmonizome dataset DrugBank Drug Targets
Set type: drug
Association: protein-drug associations by manual literature curation
Measurement: association by literature curation

A diastereoisomeric mixture composed of approximately equal amounts of a double racemate of four of the sixteen possible diastereoisomers of methyl (13E)-11,16-dihydroxy-16-methyl-9-oxoprost-13-en-1-oate that is racemic prostaglandin E1 which is lacking the hydroxy group at position 15, but which has an additional hydroxy group at position 16. It is a synthetic prostaglandin E1 analogue, used in the treatment of gastric and duodenal ulcers. A weak abortifacient, it is also used for cervical ripening prior to surgical termination of pregnancy. The (11R,16S)-diastereoisomer is the pharmacologically active form. (Chemical Entities of Biological Interest Ontology, CHEBI_63610)

Genes (3):
PTGER3, PTGER4, PTGER2

Link: http://www.drugbank.ca/drugs/DB00929
